Effector T(Teff) cell, Kidney, Clear cell renal cell carcinoma
Homo sapiens, CellMarker 2.0

Cell Ontology: CL:0000911
Papers: Tumor-infiltrating TNFRSF9 + CD8 + T cells define different subsets of clear cell renal cell carcinoma with prognosis and immunotherapeutic response. Oncoimmunology 2020 (PMID 33178496)
Tissue: Kidney
Condition: Clear cell renal cell carcinoma

Marker genes (5):
- GZMA (granzyme A): experiment (PMID 33178496)
- PRF1 (perforin 1): experiment (PMID 33178496)
- MKI67 (marker of proliferation Ki-67): experiment (PMID 33178496)
- CD27 (CD27 molecule): experiment (PMID 33178496)
- IFNG (interferon gamma): experiment (PMID 33178496)
